# bile acid-gated sodium channel activity

Organism: Mus musculus
Source: Gene Ontology annotations
Aspect: molecular function
Evidence codes: IDA direct assay; IEA electronic annotation; ISO sequence orthology

Enables the transmembrane transfer of a sodium ion by a channel that opens when bile acid has been bound by the channel complex or one of its constituent parts.

Genes annotated directly (1):
- Asic5 (acid-sensing ion channel family member 5): enables, IDA PMID:22735174; ISO; IEA

Identifier: GO:0160228
Parent terms: is a sodium channel activity
